Organism: Homo sapiens
Source: Enrichr library Rummagene kinases
Set type: gene sets mined from supplementary tables of open-access papers
Resource: https://rummagene.com/

Genes (657):
FNBP1 BRK1 TTYH3 PSME2 ITM2A CCL4 MT-ATP6 ARHGAP25 RHOG COL6A3 MFGE8 WAC SH3BGRL3 GADD45B EIF4E LGALS1 TUBA1B NLN PKN2 YME1L1 ATP5F1EP2 TMEM134 PLPP3 MPC1 NFIL3
LAIR1 PLEKHO2 IGFBP5 HHEX KLF7 PAPSS1 ZNF207 MT-CO1 PKIB RIGI TNFRSF11A LYVE1 RBM47 MYOC TRIM56 PRMT2 RGS2 SNW1 CYSLTR2 IFI27L1 CAVIN3 ACTA2 MT-CO2 ZNF397 GCC2
RNF144B IL2RA SPATS2L TSPO AIF1 UTP3 SYAP1 PRRC2C FOXP1 BRD2 ZNF266 TGFBI AHR PLA2G2A CCL18 RNF169 IFI30 REL SRGAP2 CD151 CREM HLA-DRB3 FUS CMKLR1 HLA-DMA
IPMK SUCNR1 AKAP13 AP2S1 CCN1 MSN RPL7L1 MCL1 CSTB NHERF2 SIAH2 KLF9 BRI3 PARVB MYL9 SAP30 MPHOSPH8 ETS2 MT-ND1 RILPL2 SYMPK LY86 NISCH UQCC5 NR4A2
CD36 STOM SLC31A2 LY6E HLA-DOA RAB32 POLR2J3 BEX3 RSAD2 TMSB4X ID2 IFIH1 PDK4 CD81 NDRG2 CAV1 PPDPF VIM SDF2L1 SNX13 APEX1 TIMP3 GPRC5C SAMD9L RHBDF2
DBI AHNAK FHL1 ACP5 OTUD1 JUNB PMAIP1 EGR1 LST1 MRC1 STX11 TLR5 F13A1 FAM107A TUT4 CXCL1 ZBTB16 FCGR2B POLR2A IGFBP7 MS4A4A FCGR3B PSME1 NCF2 EMP3
PLAU RASD1 SELENOW HLA-DRB1 LGALS3 CST3 THRA H2AZ1 ANKRD11 MR1 FOS SUSD6 CD83 AOAH RGS1 DYNLL1 CPM TRADD TRIP11 FBLN1 GAS6 TMEM37 DUSP1 CPE VCAM1
ABCA6 SERPING1 ADGRE5 MDM2 ITGA8 IFIT1 AP2A2 LILRA6 KMT2E HYAL2 ADAM28 TPM2 RGCC CCL3L3 SNCG NFKBIZ SLC25A3 DNAJB6 RNASE1 CAPG USP36 AAK1 ELF2 MT-ND5 RERGL
FGD2 ZFHX3 ACSL3 KCTD12 ISG15 ELF1 CCDC146 CALHM6 JMJD1C SPOP MIDN MT-ND3 FABP5 HBD HNRNPUL1 BCAM KIF1B HSPB6 GFRA2 HBA1 USP4 RGS10 PNRC2 CILP RNH1
ECRG4 CLEC4E GALM PLN C1QA DST DES BTG2 RBM3 PHACTR1 RPL26L1 NLRP3 S100A6 IRAK3 CDK11B SPI1 PMP22 CEBPA WBP1L IFIT3 TAMALIN CPT1A LCP1 CORO1A RIT1
MT1X SH3BP5 ARPC3 CALD1 CREB1 CCL3L1 RNF213 YWHAH RHOB C1QB COPE H3-3A SEC62 EPM2AIP1 FADS1 ZMAT1 ACTG2 LILRB5 CD14 SKP1 MYADM LONRF1 SRSF5 NCF4 RSF1
HLA-DQB2 ADAM17 PPP1R15A PPP1CA UBE2D1 CSNK1A1 CEBPD P4HA1 NBL1 MX1 DCN MED28 NR2F2 LAPTM4A NUDT16 HOOK3 IRF9 LGALS3BP BST2 HBB MKNK1 HEXA PRPF38B MS4A7 CCL2
LILRA4 FTL ACTG1 A2M RASSF4 PDE5A FILIP1L COL18A1 TSC22D1 STIM2 HACD3 SORBS2 PARP14 H3-5 TNFAIP3 CRIP2 CLU MT2A PIK3R1 SELENOM MT-CYB HSPB1 FOXO3 MANF LTC4S
NDUFB2 PIK3IP1 LILRA1 MT-ND2 SMTN FLNA CX3CR1 GATD3 NEXN KLF4 C1QC INKA2 PARP9 CKB TUBA1A RABGAP1L NR3C1 ATP6V1F ATP5F1E GTPBP4 DOK2 FERMT3 PER1 LILRA2 GPSM3
COTL1 IFITM2 CASK OAZ1 MT-CO3 LMOD1 ZNF562 CDK6 JAML CCL4L2 AGPAT2 FRMD4A TXNIP GTF3A SERPINF1 HBEGF EFHD2 ZNF24 HBA2 FCGR2A DAAM1 THBD SON SLC16A3 STX4
ARL14EP ZNF561 INTS6 FCGBP PTPN6 PLAC9 POGZ RBPJ ELL2 N4BP2L2 TCOF1 C5AR1 LDLR KCNAB1 P2RY13 IFIT2 HLA-DQA2 COL6A2 RPL31 H2AX CITED2 CTTNBP2NL PPP1R12B VAMP2 ZNF281
SPTLC2 CXCL12 THEMIS2 TAOK3 CCDC3 HLA-DQA1 SCN9A USP53 DDX39B ZFYVE21 TUBB AP1B1 DUSP23 B4GALT1 RPL27A PTN EMILIN2 APOD RETN KLF6 JDP2 MECP2 WLS TAF1D SLC1A3
FKBP5 CCL3 IGFBP6 MYH9 APOC1 ARPC1B IFI27L2 CXCL2 MDK ITGAX PLK2 USF1 CNN1 CCND1 FGD6 ADORA3 SLPI ADGRE2 GUCY1A1 TNS3 GMFG CCL8 HLA-DRB4 ANXA2 MYLK
TCF7L2 YBX1 LPP CKLF ZFP36L1 CFH HERPUD1 TOB2 GPATCH2 CD59 TCN2 LUM SBDS GPR155 EIF2AK2 CD9 CELF2 PTGDS SMAP2 JUN EGFL7 RCAN2 S100A4 LYZ RARRES1
GIMAP7 TWF2 MCAM GOLGB1 COMP POLR2J SRGN TIPARP RNPC3 CD163 COLEC12 ZKSCAN1 GABPB1 ROCK1 CAV2 ADAMTS1 CSRP1 SELENOP CDKN1B SPARCL1 LSP1 LILRA3 PFKFB3 PHF5A FCER1A
LILRB2 S100A10 PHIP RPS26P11 MT-ND4 VOPP1 ADAR HCST TAGLN IFITM3 C3 RPL26 CCN2 ENO1 PELI1 CTSC ARRB2 CLEC10A SRSF10 TPM1 PLXDC1 PCM1 ALOX5AP SGMS1 AFF3
FOSB GPATCH2L THUMPD1 FRZB PYCARD RGS5 CEBPB TRIB1 PDGFB MICOS10-NBL1 PLTP PLIN2 RBM39 TMSB10 HLA-DRA FXYD1 SLA CASS4 MYH11 ADAP2 PPP1R14A MCRIP1 HEXIM1 MS4A4E APOE
ARID5B CSRP2 IER3 FABP5P3 RPS26 WASF2 SERPINA1 DSTN PSAP SLC38A2 LMO2 PHF20 STAB1 SASH1 NR4A1 S100A11 HLA-DRB5 MX2 AKAP9 SERPINB9 CDC42EP3 OSBPL8 SAT1 RRAS MAPK1IP1L
CCL4L1 FCGR2C FCGR3A AXL KMT2A PCBP2 MAP1B ITPA WDFY2 RSRP1 TSC22D3 PALLD ANXA5 S100A9 HLA-DQB1 KIAA0930 TRMT10C RPS6KA3 CFD HSPE1 XAF1 CXCL3 IFI27 MGP MT-ND4L
POLR2J2 ALCAM GSN SOD3 SRSF7 SESN1 ZNF217 COL1A1 SYNM MFSD1 ITGAM ITSN1 CALCOCO2 VAMP8 CDK11A EBI3 PURA VSIR CTSH GPNMB TFAM IFIT1B DDIT3 SFMBT2 SRSF2
LILRB1 IER2 RNMT ARID4A ABHD12 LAIR2 NKTR IER5L PCBP1 SKIL RAMP2 GNAI3 PLEC CRYAB GIMAP8 ANXA2P2 PFN1 MRPL54 FAM120A DNTTIP2 IFI44L SPAG9 EPC1 VAPA DDIT4
ITM2C NOTCH2 ERLEC1 ARRDC2 AGFG1 RERE PCMTD1

Set: PMC9314400-41467 2022 31950 MOESM7 ESM.xlsx-MAC non-DM DEGs-Unnamed 0 DMPK
Study: PMC9314400
